cardiac septum morphogenesis
Macaca mulatta, Gene Ontology annotations

The process in which the anatomical structure of a cardiac septum is generated and organized. A cardiac septum is a partition that separates parts of the heart.

Identifier: GO:0060411
Synonyms: heart septum morphogenesis
Parent terms: is a anatomical structure morphogenesis; part of cardiac chamber morphogenesis; part of cardiac septum development
Child terms with annotated genes: outflow tract septum morphogenesis (18); foramen ovale closure (1); ventricular septum morphogenesis (26); atrial septum morphogenesis (11)
Aspect: biological process
Evidence codes: IEA electronic annotation

Genes annotated directly: involved in, IEA (6):
- NOTCH1 (notch receptor 1)
- NOTCH2 (notch receptor 2)
- BMP7 (bone morphogenetic protein 7)
- HAND1 (heart and neural crest derivatives expressed 1)
- HEY2 (hes related family bHLH transcription factor with YRPW motif 2)
- JAG1 (jagged canonical Notch ligand 1)

Further genes annotated to more specific terms (36):
ACVR1, ADAMTS19, APLNR, BMP4, BMPR1A, BMPR2, CITED2, ENG, FGF8, GATA4, GATA6, HES1, HEYL, ID2, ISL1, LRP2, NKX2-5, NOG, NRP2, PARVA, PROX1, RBPJ, SEMA3C, SLIT2, SLIT3,
SMAD6, SMAD7, SOX11, SOX4, TBX2, TBX20, TGFB2, TGFBR1, TGFBR2, ZFPM1, ZFPM2
